positive regulation of nucleosome disassembly
Saccharomyces cerevisiae S288C, Gene Ontology annotations

Any process that activates or increases the frequency, rate or extent of the controlled breakdown of nucleosomes, the beadlike structural units of eukaryotic chromatin composed of histones and DNA.

Identifier: GO:0140887
Parent terms: is a positive regulation of protein-containing complex assembly; is a positive regulation of chromatin organization
Regulates: positively regulates nucleosome assembly
Aspect: biological process
Evidence codes: IDA direct assay

Complexes and other annotated entities (1):
- CLB5-CDC28 kinase complex: involved in, IDA PMID:34471130
